# cellular response to hepatocyte growth factor stimulus

Organism: Homo sapiens
Source: miEAA, miRPathDB GO Biological process mature

microRNAs (3):
- hsa-miR-96-5p
- hsa-miR-205-5p
- hsa-miR-433-5p
